microRNA set: perinuclear endoplasmic reticulum (GO:0097038)
Species: Rattus norvegicus
Database: miEAA, GO Annotations indirect mature

microRNAs (3):
rno-miR-25-3p rno-miR-223-3p rno-miR-92b-3p
